GO term: somatic muscle development
Species: Mus musculus
Database: Gene Ontology annotations
Description: The process whose specific outcome is the progression of the somatic muscle over time, from its formation to the mature structure. Somatic muscles are striated muscle structures that connect to the exoskeleton or cuticle.
Identifier: GO:0007525
Parent terms: is a muscle structure development
Child terms with annotated genes: adult somatic muscle development (1)
Aspect: biological process
Evidence codes: IBA biological aspect of ancestor; IGI genetic interaction; ISO sequence orthology

Genes annotated directly (2):
- Hspb2 (heat shock protein family B (small) member 2): acts upstream of or within, IGI with Cryab (results in development of skeletal musculature) PMID:11687538
- Ppp2r3a (protein phosphatase 2, regulatory subunit B'', alpha): involved in, ISO; IBA

Further genes annotated to more specific terms (1):
Utrn
